# Dysthymic Disorder

Organism: Homo sapiens
Source: Enrichr library DisGeNET
Set type: genes associated with a disease
Resource: https://www.disgenet.org

Genes (12):
NTRK2, GAP43, MDD1, CRH, IL1RN, SLC6A4, AVP, CRY2, BDNF, PAX5, COMT, MAOA
